Set: PMC2654353 F7
Species: Homo sapiens
Database: Enrichr library PFOCR Pathways 2023
Study: PMC2654353
Set type: genes read from a pathway figure of a published paper
Resource: https://pfocr.wikipathways.org/

Genes (9):
MMP2, MMP1, SON, CXCR4, MET, LOX, MTOR, LOXL2, MMP1A
